Organism: Dictyostelium discoideum
Source: Gene Ontology annotations
Aspect: cellular component
Evidence codes: IBA biological aspect of ancestor

Genes annotated directly: part of, IBA (5):
- DDB_G0280913 (hypothetical protein)
- gtf2b
- repB
- brf1 (TATA box-binding protein-associated factor, RNA polymerase III, subunit 2)
- DDB_G0275091 (hypothetical protein)

GO term: transcription preinitiation complex
A protein-DNA complex composed of proteins binding promoter DNA to form the transcriptional preinitiation complex (PIC), the formation of which is a prerequisite for transcription.
Identifier: GO:0097550
Synonyms: DNA-templated transcriptional preinitiation complex; transcriptional pre-initiation complex; transcriptional preinitiation complex
Parent terms: is a protein-DNA complex
